Drug targets in DrugBank (Homo sapiens), target genes, then the drug

CYP3A5, CYP3A7, CYP3A4: Cobicistat
CYP46A1: Soticlestat
CYP51A1: (S)-econazole
CYP51A1, CYP17A1, CYP11A1, CYP11B2, CYP11B1: Levoketoconazole
CYP51A1: Quilseconazole
CYP51A1: Tioconazole
CYSLTR1: Cinalukast
CYSLTR1, GRM2: LY-2300559
CYSLTR1, CYSLTR2: Leukotriene D4
CYSLTR1: Masilukast
CYSLTR1, ALOX5: Montelukast
CYSLTR1: Zafirlukast
CYTH2, ARF1: Brefeldin A
CYTH3: Inositol-(1,3,4,5,6)-Pentakisphosphate
DAGLA, TRPV1, TRPA1, TRPV2: Cannabidivarin
DAO: (2E)-3-(3,4-DIHYDROXYPHENYL)-2-IMINOPROPANOIC ACID
DAO: 3,4-Dihydro-2h-Pyrrolium-5-Carboxylate
DAO: Flavin-adenine dinucleotide-N5-isobutyl ketone
DAO: Imino-Tryptophan
DAO: Luvadaxistat
DAPK1: 5,6-Dihydro-Benzo[H]Cinnolin-3-Ylamine
DAPK1: 6-(3-AMINOPROPYL)-4,9-DIMETHYLPYRROLO[3,4-C]CARBAZOLE-1,3(2H,6H)-DIONE
DAPK3, PIM1: (4R)-7,8-dichloro-1',9-dimethyl-1-oxo-1,2,4,9-tetrahydrospiro[beta-carboline-3,4'-piperidine]-4-carbonitrile
DAPK3: 4-(6-{[(1R)-1-(hydroxymethyl)propyl]amino}imidazo[1,2-b]pyridazin-3-yl)benzoic acid
DBH: Etamicastat
DBI, RHO: Hexadecanal
DCD, PARP1, AHSG, APOA1, APP, ALDOA, ASPA, ITIH4, ITIH3, ITIH2, C1R, S100A9, PON1, ITIH1, HDAC8, CPN2, CPN1, SHBG, APOL1, SERPIND1, MGMT, APOBR, CCS, SERPINA3, A2M, C1QB, SEMG1, P4HB, KLKB1, C1QC, IL3, TF, MMP9, CP, HDAC1, HDAC4, GLRA1, SOD1, INS, TTR, PGLYRP2, MPG, HP, C4BPA, HPX, ENO1, HRG, C4BPB, APOBEC1, CLU, FGA, SEMG2, MT2A, PSPH, PDIA3, S100A2, APLP2, C5, APLP1, TUFM, C1S, KRT9, EEF1A1, NME1, MT1A, F11, SELENOP, GAPDHS, IGFALS, UTRN, TP53, ESR1, TPI1, S100A8, S100A7, CFH, APOB, BRCC3, C4B_2, KNG1, C3, VTN, PRDX1, APOE, SIVA1, FN1, MT3, MDM2, HBA2, TP73, SERPINA1, PZP, HBB, SERPINA6, ORM2, JCHAIN, BDKRB1: Zinc chloride
DCD, PARP1, AHSG, APOA1, APP, ALDOA, ASPA, ITIH4, ITIH3, ITIH2, C1R, S100A9, PON1, ITIH1, HDAC8, CPN2, CPN1, SHBG, APOL1, SERPIND1, MGMT, APOBR, CCS, SERPINA3, A2M, C1QB, SEMG1, P4HB, KLKB1, C1QC, IL3, TF, MMP9, CP, HDAC1, HDAC4, GLRA1, SOD1, INS, TTR, PGLYRP2, MPG, HP, C4BPA, HPX, ENO1, HRG, C4BPB, APOBEC1, CLU, FGA, SEMG2, MT2A, PSPH, PDIA3, S100A2, APLP2, C5, APLP1, TUFM, C1S, KRT9, EEF1A1, NME1, MT1A, F11, SELENOP, GAPDHS, IGFALS, UTRN, TP53, ESR1, TPI1, S100A8, S100A7, CFH, APOB, BRCC3, C4B_2, KNG1, C3, VTN, PRDX1, APOE, SIVA1, FN1, MT3, MDM2, HBA2, TP73, SERPINA1, PZP, HBB, SERPINA6, ORM2, JCHAIN, BDKRB1: Zinc sulfate, unspecified form
DCK: Elacytarabine
DCK, ADA, RRM1, POLA1: Fludarabine
DCPS: 5-[(1S)-1-(3-chlorophenyl)ethoxy]quinazoline-2,4-diamine
DCPS: 5-{[1-(2,3-dichlorobenzyl)piperidin-4-yl]methoxy}quinazoline-2,4-diamine
DCPS: 5-{[1-(2-fluorobenzyl)piperidin-4-yl]methoxy}quinazoline-2,4-diamine
DCPS: 7-methyl-5'-guanylic acid
DCPS: 7-methyl-guanosine-5'-triphosphate-5'-guanosine
DCPS: D-157495
DCXR: Dihydrogenphosphate
DDAH1, NOS2, PADI4, ASS1, NOS3, DDAH2, PADI6, PADI3, PADI2, PADI1, OTC, NOS1: Citrulline
DDC: Benserazide
DDC: Carbidopa
